# Hiatal Hernia

Organism: Homo sapiens
Source: DisGeNET, all sources
Class: Disease or Syndrome

Score 0.1 to 0.3 (31):
ATP7A, COL1A1, COL5A1, COL5A2, GLRA1, GLRB, PTCH1, ALDH18A1, SMARCB1, TCF4, TGFB3, TNXB, LAGE3, SLC6A5, ADAMTS2, GPHN, WDR4, AFG3L2, SPECC1L, NIPBL, TPRKB, OSGEP, NUP133, NUP107, PORCN,
SLC2A10, TUBB6, ATAD1, WDR73, TP53RK, CHST14

Score below 0.1, mostly text-mined (8):
COL3A1, CYP2C19, ECI1, FUT3, HLA-DMA, IL12B, GER, ADGRV1

UMLS: C3489393
